# PMC6961210-mmc4.xlsx-Colon UP-Ensembl Gene ID

Organism: Homo sapiens
Source: Enrichr library Rummagene signatures
Set type: gene sets mined from supplementary tables of open-access papers
Resource: https://rummagene.com/

Labelled up (670):
AAMDC, ABCA9, ABCC9, ABCG1, ACACB, ACO2, ACVR1C, ACYP2, ADAM22, ADCY2, ADCY6, ADGRB2, ADGRB3, ADGRF5, ADGRG1, ADIPOQ, ADPRHL1, ADRA2A, ADSS1, AFAP1L1, AGAP1, AGPAT2, AGPAT4, AIFM2, AK1,
AKR1C1, AKR1C2, AKR1C3, AKR1C4, ALG9, ALPK3, AMIGO1, ANGPTL2, ANK2, ANK3, ANKRD23, ANKRD40, ANKS1B, AOC3, AP3B2, APBA2, APBB1, APC2, APOD, AQP7, AQP7B, AQP7P3, ARHGEF15, ARMCX5-GPRASP2, ARNT2,
ART3, ASAH1, ASB16, ASB2, ASIC3, ASPA, ASPHD1, ATOH8, ATP13A4, ATP1A2, ATP1A3, ATP1B1, ATP1B2, ATP2A2, ATP6V0A1, ATP6V1G2, ATP9A, AUH, BACE1, BBS12, BBS2, BCAP29, BCAS1, BCL2L2, BCO2,
BEND7, BMERB1, C1QTNF7, C1QTNF9, C1QTNF9B, C2CD2L, CA14, CADM2, CADM4, CALB2, CALCRL, CAMK2N1, CAP2, CAPN3, CARNS1, CAV2, CBFA2T2, CBX7, CCDC107, CCDC149, CCDC184, CCDC92, CCN5, CD99L2, CDHR1,
CDK19, CDK5R1, CDKN2C, CELF3, CEND1, CERCAM, CERS1, CFAP126, CHL1, CHN1, CHST1, CIDEC, CILP, CIPC, CLASP2, CLDN5, CLDND1, CLIP3, CLSTN2, CLSTN3, CMA1, CMYA5, CNGA1, CNIH2, CNR1,
CNTFR, CNTN1, COA5, COBL, COL23A1, COLGALT2, COLQ, COPZ2, COQ8A, CORO2B, CORO6, COX20, COX6A2, COX7A1, CPLX1, CPLX2, CPNE5, CPT1C, CRAT, CRELD1, CRTC1, CRY2, CRYAB, CSRNP2, CST3,
CTF1, CTIF, CTNNA3, CTNND2, CTSF, CYGB, CYP26B1, CZIB, DAAM2, DACT3, DBNDD2, DCUN1D2, DDHD2, DDO, DES, DEXI, DGAT2, DGCR6, DGCR6L, DGKG, DIPK2B, DIXDC1, DLG4, DNAAF9, DNAJB5,
DNM3, DPP6, DPT, DSCAML1, DTNA, DYNC1I1, DYNC1LI2, ECM2, EEF1A2, EID2B, ELAVL4, ELFN1, EMCN, ENO2, EPB41L3, EPM2A, EPN2, EVI5L, EZH1, F8, FABP4, FAH, FAM107A, FAM110D, FAM120C,
FAM131B, FAM13C, FAM156A, FAM156B, FAM167B, FAM168A, FAM181B, FAM219A, FAM47E, FAM47E-STBD1, FAM50B, FAXC, FBLN2, FBXL17, FBXW4, FEZ1, FHL1, FITM1, FLRT1, FMO2, FMOD, FOXO4, FPGT-TNNI3K, FRRS1L, FRS3,
FUNDC2, FXYD1, FXYD6, FXYD6P3, FXYD7, FYCO1, GABBR1, GALNT16, GALNT17, GALNT9, GAP43, GASK1B, GDI1, GGT5, GGT7, GGTA1, GJA4, GJC2, GLUL, GNAL, GNAO1, GNB3, GNB5, GNG11, GPAM,
GPD1, GPM6A, GPR162, GPR34, GPR37L1, GPRASP1, GPRASP2, GSTM1, GSTM5, GUCA1B, HADHB, HAPLN2, HDAC11, HDHD2, HEYL, HIPK2, HOMER3, HOXB5, HRCT1, HSPA12A, HSPA12B, HSPA2, HSPB2, HSPB3, HSPB6,
HTRA3, IGF1, IGIP, IGSF21, INMT, INPP5A, IPO13, IQCK, ITGA7, ITGB1BP1, JAM2, JDP2, JPH4, KATNAL2, KBTBD11, KBTBD12, KCNAB3, KCNB1, KCND3, KCNH8, KCNIP4, KCTD17, KCTD8, KIAA0408, KIAA1755,
KIF1A, KIF1B, KIF1C, KIF21A, KIF5A, KIF5C, KLHDC1, KLHDC8B, KLHL38, LAMA2, LANCL1, LARGE1, LARP6, LCORL, LDB2, LGALS1, LGI3, LHPP, LIPE, LMO3, LRIT2, LRRC23, LRRC4B, LRRN2, LSAMP,
LURAP1, LVRN, LY6H, MAB21L2, MAGEH1, MAGI2, MAN1C1, MAOB, MAP1LC3A, MAP3K10, MAP3K13, MAP3K20, MAP4, MAP4K4, MAP7D1, MAPK8IP2, MAPRE3, MARCHF2, MARK1, MARK4, MB, MBNL2, MBP, MCF2L, MDGA1,
MFN2, MILR1, MLYCD, MMP19, MMRN2, MOK, MORN4, MPDZ, MSI1, MSRB3, MTLN, MTMR7, MTSS2, MTURN, MUSTN1, MVB12B, MXRA7, MYH2, MYO5A, MYOM2, NACAD, NAP1L2, NAP1L3, NAP1L5, NAPB,
NAPEPLD, NBEA, NCAM1, NDRG2, NDUFA5, NEFM, NFASC, NFE2L1, NIPA1, NIPSNAP2, NKAPL, NLGN2, NLGN3, NMB, NME5, NOL3, NOMO1, NOMO2, NOMO3, NOTCH4, NOVA1, NPPA, NPR1, NPR2, NRXN1,
NSG2, NTRK2, NUDT16, NXPH3, OBSCN, OGDH, OLFM2, OPN1SW, OSBPL1A, PACS2, PACSIN1, PAIP2B, PALM, PAQR6, PBX1, PCBP4, PCCA, PCDHGA2, PCDHGA4, PCDHGB6, PDE1B, PDE4DIP, PDE6A, PDE6B, PDK2,
PDK4, PDZD2, PDZD4, PEA15, PEX5, PGAP4, PGM1, PGM5, PHKG1, PHLDA3, PHLDB1, PHYH, PHYHIP, PHYHIPL, PI16, PIK3CB, PINK1, PKNOX2, PLA2G5, PLAAT3, PLAC9, PLCD4, PLEKHB1, PLEKHH1, PLIN1,
PLIN4, PLLP, PLPP1, PLPP7, PLXDC1, PLXNB3, PNMA1, PNMA8B, PNPLA2, PODN, POU6F1, PPARGC1A, PPFIA4, PPM1K, PPM1L, PPP1R1B, PPP1R3F, PPP1R3G, PPP2R3A, PPP3CB, PRCD, PRELP, PRICKLE2, PRKAG2, PRKAR1B,
PRKN, PRPH2, PRRT4, PSD, PSPN, PTGES3L, PTGR2, PTPRZ1, PVRIG, PYGO1, QTMAN, RAB12, RAB40A, RAB40AL, RAB40B, RABGAP1, RABL2A, RABL2B, RAMP3, RAPGEF4, RAPGEF5, RBFOX3, RBM24, RBM4, RDH5,
REEP5, REM1, RERGL, RETREG1, RETSAT, RGMA, RGS11, RGS3, RHOXF1, RIC3, RILPL1, RIMBP2, RIMS3, RLBP1, RNASE1, RNF112, RNF146, RNF170, RNLS, ROM1, RRAD, RRAS, RTN1, RUFY3, S100A1,
S100B, SAMD14, SCARA5, SCD, SCN1B, SCN2B, SCN4B, SCRG1, SDC3, SEC31B, SELENOW, SEMA3G, SEPTIN4, SERINC1, SERPINI1, SFXN5, SGCA, SGCG, SGIP1, SH3BGR, SHC3, SHE, SHISA4, SIK2, SIRT2,
SIRT3, SLAIN1, SLC11A2, SLC1A3, SLC22A17, SLC24A1, SLC24A3, SLC25A18, SLC25A27, SLC25A34, SLC27A1, SLC2A4, SLITRK3, SNAP25, SNCG, SNPH, SNTA1, SNX21, SOBP, SOD3, SORBS1, SORBS2, SORT1, SOX10, SOX18,
SPAAR, SPARCL1, SPEG, SPTBN4, SRL, SRPX, ST13, ST13P4, ST13P5, ST3GAL5, ST6GALNAC5, ST8SIA1, STK32A, STMN2, STMN4, STX1B, STXBP5L, SULT4A1, SV2B, SYN1, SYNM, SYNPO, TACC2, TAFA5, TAGLN3,
TARS3, TBX6, TESK1, THRA, TIMP4, TK2, TMEM132C, TMEM204, TMEM240, TMEM255A, TMEM35A, TMEM37, TMEM42, TMEM59L, TMEM81, TMOD2, TNFSF12, TNFSF12-TNFSF13, TNNI3K, TNXA, TNXB, TOM1L2, TP53INP2, TPPP, TRARG1,
TRIM9, TRMT9B, TSPAN31, TSPAN7, TTC7B, TTYH1, TTYH2, TUB, TUBB3, TUBB4A, TUBE1, UBAP1L, UBE2QL1, UNC119, USP46, USP54, VAMP2, VASH1, VAT1L, VEGFD, VIT, VKORC1L1, VTI1B, VXN, WASF3,
WDR17, WDR31, WNT11, WTIP, ZBTB16, ZBTB47, ZC3H12B, ZCCHC24, ZFP14, ZFP2, ZFTA, ZNF25, ZNF32, ZNF366, ZNF471, ZNF583, ZNF605, ZNF7, ZNF846, ZNF853

Study: PMC6961210
